Organism: Homo sapiens
Source: miEAA, miRTarBase mature

microRNAs (8):
- hsa-miR-208a-3p
- hsa-miR-208b-3p
- hsa-miR-3617-5p
- hsa-miR-499a-5p
- hsa-miR-548e-5p
- hsa-miR-549a-3p
- hsa-miR-641
- hsa-miR-92a-1-5p

microRNA set: IQGAP2
